ACSBG2 (Homo sapiens): relations recorded in curated interaction databases

ACSBG2 interacts with CIT (BioGRID) [PMID 31586073]; CMSS1 (IntAct/BioGRID) [PMID 28514442, 33961781]; COPS5 (IntAct/BioGRID) [PMID 21145461]; DDX39A (BioGRID) [PMID 32393512]; FBXL17 (BioGRID) [PMID 31560077]; KIF2B (BioGRID) [PMID 33961781]; PRKD2 (BioGRID) [PMID 30652415]; ZZEF1 (IntAct/BioGRID) [PMID 28514442, 33961781].